# BZW1

Organism: Homo sapiens
Source: miEAA, NPInter precursor

microRNAs (3):
- hsa-mir-1260b
- hsa-mir-206
- hsa-mir-448
